Organism: Homo sapiens
Source: miEAA, miRPathDB GO Cellular component mature

microRNAs (1):
- hsa-miR-29b-3p

microRNA set: collagen type V trimer
